TG(22:0/22:5(7Z,10Z,13Z,16Z,19Z)/20:3n6)
Homo sapiens, Harmonizome dataset HMDB Metabolites of Enzymes

Link: http://www.hmdb.ca/metabolites/HMDB46944
Set type: metabolite
Association: protein-metabolite associations by manual literature curation
Measurement: association by literature curation

Genes (34):
APOA1, APOA4, APOA5, APOB, APOC3, APOE, CD36, CEL, CES1, CETP, CPT1A, CPT1B, CPT2, DGAT1, DGAT2, LIPA, LIPC, LIPE, LIPF, LIPG, LPL, MGLL, MOGAT1, MOGAT2, MOGAT3,
MTTP, P4HB, PLB1, PNLIP, PNLIPRP1, PNLIPRP2, PNPLA3, PNPLA4, SLC27A1
